Organism: Caenorhabditis elegans
Source: WormBase anatomy annotations

Genes expressed here (1):
- dig-1 (Mesocentin): WBPaper00028377

Structure: SM1L.ap
post-embryonic cell of pedigree SM1L.ap
Identifier: WBbt:0007288
Parent terms: is a post-embryonic cell
